Organism: Rattus norvegicus
Source: miEAA, miRBase Seed family mature

microRNAs (1):
- rno-miR-136-3p

microRNA set: AUCAUCG
